Hyaluronan degradation
Rattus norvegicus, Reactome, Enrichment Map gene sets

Identifier: R-RNO-2160916.1
Note: members projected from human orthologs

Genes (12):
Hyal5, Gusb, Slc9a1, Hyal2, Hyal4, Cd44, Cemip, Hyal1, Hyal3, Hexa, Chp1, Hexb
